# PMC9245788-Suppl TableS3-S5.docx-2-IBM DM 1 DMPK

Organism: Homo sapiens
Source: Enrichr library Rummagene kinases
Set type: gene sets mined from supplementary tables of open-access papers
Resource: https://rummagene.com/

Genes (19):
AMPD3, C3AR1, CCN2, CTSB, IFI44L, MGP, MNDA, NQO1, NT5E, OSBPL8, PYHIN1, RIGI, RNASE1, RND3, SNTB2, TNFSF10, TNPO1, TRAFD1, TRIM38

Study: PMC9245788
